# Charcot-Marie-Tooth disease type 4A

Organism: Rattus norvegicus
Source: Rat Genome Database disease ontology annotations
Evidence codes: ISO sequence orthology

A Charcot-Marie-Tooth disease type 4 that has material basis in mutation in the gene encoding ganglioside-induced differentiation-associated protein-1 (GDAP1) on chromosome 8q21.

Genes annotated directly (4):
- Col5a1 (collagen type V alpha 1 chain): ISO from ClinVar PMID:25326637
- Fgd4 (FYVE, RhoGEF and PH domain containing 4): ISO from ClinVar
- Gdap1 (ganglioside-induced differentiation-associated-protein 1): ISO from CTD; ISO from OMIM; ISO from ClinVar PMID:11743579; 2 more
- Bicd2 (BICD cargo adaptor 2): ISO from ClinVar PMID:21208200

Identifier: DOID:0110185
Synonyms: Charcot-Marie-Tooth disease, demyelinating, autosomal recessive, type 4A; Charcot-Marie-Tooth disease, demyelinating, type 4A; Charcot-Marie-Tooth neuropathy type 4A; CMT4A
Parent terms: is a Charcot-Marie-Tooth disease type 4; is a autosomal recessive disease
